# regulation of skeletal muscle contraction

Organism: Canis lupus familiaris
Source: Gene Ontology annotations
Aspect: biological process
Evidence codes: IEA electronic annotation

Any process that modulates the frequency, rate or extent of skeletal muscle contraction.

Genes annotated directly: involved in, IEA (4):
CAV3, ADGRD1, SLC8A3, C12orf57

Further genes annotated to more specific terms (5):
- ACTN3 (actinin alpha 3)
- CASQ1 (calsequestrin 1)
- KBTBD13 (kelch repeat and BTB domain containing 13)
- SCN4A (sodium voltage-gated channel alpha subunit 4)
- STRIT1 (small transmembrane regulator of ion transport 1)

Identifier: GO:0014819
Parent terms: is a regulation of striated muscle contraction
Regulates: regulates skeletal muscle contraction
Child terms with annotated genes: regulation of skeletal muscle contraction by calcium ion signaling (1); regulation of twitch skeletal muscle contraction (2); regulation of skeletal muscle contraction by chemo-mechanical energy conversion (2); regulation of skeletal muscle contraction by action potential (1)
